Organism: Homo sapiens
Source: miEAA, NPInter precursor

microRNAs (1):
- hsa-mir-320a

microRNA set: NONHSAG033712
